Gene set: IKBKB
Organism: Homo sapiens
Source: Harmonizome dataset Hub Proteins Protein-Protein Interactions
Set type: hub protein
Association: protein-hub protein associations from aggregated protein-protein interaction data
Measurement: association by data aggregation
inhibitor of kappa light polypeptide gene enhancer in B-cells, kinase beta. The protein encoded by this gene phosphorylates the inhibitor in the inhibitor/NF-kappa-B complex, causing dissociation of the inhibitor and activation of NF-kappa-B. The encoded protein itself is found in a complex of proteins. Several transcript variants, some protein-coding and some not, have been found for this gene. [provided by RefSeq, Sep 2011] (NCBI Entrez Gene Database, 3551)
Link: http://www.ncbi.nlm.nih.gov/gene/3551

Genes (168):
PPP1R15A, DNAJA3, PPP2R1A, TNFAIP3, STAP2, HSPA8, CFLAR, UBC, MAP3K8, CUEDC2, TRIM27, SNAP23, MYD88, CDC37, MAP3K3, PRKCZ, EIF2AK2, TUBB, NR2C2, EPRS1, IRS4, SMARCC1, SGK1, MAPK14, SNX1,
BIRC3, CSNK2A2, PPP1CA, AKT3, STAT3, ARRB2, BCL10, IQGAP1, RACK1, IRS1, TICAM1, SQSTM1, TANK, REL, NOTCH1, TP53, TNF, TUBA4A, C1QBP, TUBA3D, KEAP1, HSPA1A, NLRP2, CASP8, PARP1,
PRKDC, YWHAB, TSC1, LTBR, PRKCQ, MAP3K11, GMPPB, MAP3K14, IKBIP, IKBKE, PYDC1, NFKBIB, PRKCB, CTNNB1, NFKB1, NLRC5, SDC3, FOXO3, SCNN1B, MTOR, CXCL8, MAVS, HSPA1B, TIMM50, PPM1B,
AKT2, CTNNAL1, TUBB4A, UTP3, CALM3, LYZ, IKBKB, CALM2, MAP3K7, CREBBP, IKBKG, CTNNA1, MARK3, CREB3, CDK1, CLTC, CD40, CNTN2, PEBP1, IRF3, RPS3, ATM, HSPD1, TGFBR1, CSF2RA,
MLST8, FANCA, EEF1A1, SRC, IRAK1, TNFRSF1A, TAB1, CSK, ARRB1, MAP3K1, UBB, RIPK1, RELA, TUBB2B, FLNA, TUBA3C, HSP90AA1, GTF2E2, TRPC4AP, ACVR1, HNRNPU, BID, EIF2AK3, BTRC, TUBB2A,
CCAR2, GSTA3, IRS2, MAP3K13, NFKBIA, PRDX3, FLT3, ELP1, STX4, AKT1, MAP3K2, FOS, PYCARD, NFKBIE, TBK1, CDKN2A, MYH10, PRKCA, NFKB2, HSPA5, CALM1, VAMP2, TRAF2, NME2, RPS6KA2,
DOK1, PLK2, TRAF3IP2, IRF7, HSPB1, NAGK, PLK1, PTPN11, HSPA9, ACTB, BZW2, NCOA3, CHUK, HSP90AB1, ACTG1, CYLD, DDX5, HSPA1L
